# mmu-miR-22-3p

Organism: Mus musculus
Source: DIANA-TarBase v9

Targets supported by HITS-CLIP (2532):
1110004F10Rik, 2900026A02Rik, 4930523C07Rik, 5730455P16Rik, Aacs, Aadat, Aak1, Aars1, Abca12, Abca2, Abca3, Abcb11, Abcb8, Abcc2, Abcc3, Abcd1, Abcd3, Abce1, Abcg2, Abhd14b, Abhd18, Abhd2, Abl2, Acaca, Acacb,
Acad11, Acadvl, Acbd5, Acin1, Acly, Aco2, Acsl3, Acsl5, Acsm3, Acss2, Actn3, Actn4, Actr1a, Actr3, Acvr2a, Adam10, Adam19, Adamts1, Adamts4, Adamts6, Adcy1, Adcy6, Add1, Adgra3, Adgrg6,
Adissp, Adk, Adnp, Ado, Adora2b, Adrb2, Adrm1, Adsl, Aebp2, Aff1, Aff3, Aff4, Afg3l1, Afg3l2, Aftph, Agap1, Agfg1, Agfg2, Agl, Ago1, Ago2, Ago3, Agps, Agtpbp1, Agxt2,
Ahcyl1, Ahdc1, Ahr, Ahsg, Ak2, Akap11, Akap13, Akap6, Akap9, Akr1c12, Akr1c13, Akr1c14, Akr1c19, Akr1c6, Alas2, Aldh18a1, Aldh1b1, Aldh4a1, Aldh8a1, Aldoa, Alg11, Alg2, Alg9, Alox5, Alpk3,
Amacr, Amer1, Amfr, Amot, Amotl1, Amotl2, Anapc1, Anapc5, Anapc7, Angel2, Ank1, Ankfy1, Ankhd1, Ankrd11, Ankrd12, Ankrd13c, Ankrd17, Ankrd23, Ankrd37, Ankrd44, Ankrd50, Ankrd6, Ano10, Anxa11, Aopep,
Aox3, Ap1g1, Ap1g2, Ap2a2, Ap5z1, Apbb2, Apbb3, Apc, Aplp2, Apoa5, Apob, Apobec2, Apobec3, Apom, Appbp2, Appl2, Aqp9, Arb2a, Arel1, Arf3, Arfgef1, Arfgef3, Arhgap12, Arhgap23, Arhgap29,
Arhgap35, Arhgap45, Arhgdib, Arhgef1, Arhgef12, Arhgef2, Arid2, Arid3b, Arid5b, Ark2n, Arl6ip1, Arl6ip5, Arl6ip6, Armc8, Armh3, Arpc1a, Arpc3, Arpp19, Art1, Art2b, Asap1, Asb2, Asb5, Asb8, Ascc3,
Ash1l, Asl, Asnsd1, Aspdh, Atad2, Atad2b, Atad5, Atf2, Atf7, Atg13, Atic, Atm, Atn1, Atp10a, Atp11a, Atp11b, Atp13a3, Atp1a1, Atp2a2, Atp2a3, Atp2b1, Atp2b2, Atp5f1b, Atp5f1c, Atp5f1e,
Atp5mc3, Atp6v0a1, Atp6v0d1, Atp6v0e2, Atp6v1a, Atp6v1b2, Atp6v1h, Atp8b4, Atp9b, Atrn, Atrx, Atxn1l, Atxn2, Atxn2l, Atxn7, Atxn7l3, Axin2, Azin1, B230219D22Rik, B3gat3, B4gat1, Babam2, Bach1, Bach2, Bag3,
Bag4, Bag6, Bahcc1, Bahd1, Baiap2, Bap1, Batf3, Bax, Baz2a, Bbip1, Bbx, BC005537, BC005561, BC031181, Bcat2, Bcl10, Bcl11a, Bcl2l13, Bcl3, Bcl6, Bcl9, Bcor, Becn1, Bet1, Bhlhe41,
Bicd2, Bicra, Bicral, Bin1, Bin3, Birc2, Birc6, Bltp1, Bltp2, Bltp3a, Blvra, Bmal1, Bmp1, Bmp2k, Bmpr1a, Bms1, Bnc2, Bnip3l, Bpnt2, Braf, Brap, Brd10, Brd3, Brd4, Brd7,
Bri3bp, Brwd3, Bst2, Btaf1, Btbd3, Btbd7, Bzw2, C1qtnf12, C2cd2l, C8b, C9orf72, Ca14, Cab39, Cables2, Cacna1e, Cacna1s, Cacnb3, Calm3, Calr, Camk1d, Camk2d, Camk2n1, Camk2n2, Camkk2, Camsap1,
Cand1, Canx, Cap2, Capn1, Capn2, Caprin1, Capza1, Capza2, Cars1, Casc3, Casq2, Casz1, Cavin4, Cbfb, Cbl, Cbs, Cbx5, Ccar1, Ccar2, Ccdc120, Ccdc124, Ccdc127, Ccdc181, Ccdc186, Ccdc47,
Ccdc50, Ccdc71l, Ccdc8, Ccdc80, Ccdc88c, Ccl4, Ccm2, Ccn1, Ccnb2, Ccnd1, Ccnd3, Ccnj, Ccnl1, Ccnl2, Ccnt1, Ccnt2, Ccr5, Ccser2, Cct3, Cct6a, Cct7, Cd151, Cd164, Cd2, Cd274,
Cd300lb, Cd302, Cd47, Cd53, Cd81, Cd82, Cd99l2, Cdc25a, Cdc37l1, Cdc42bpa, Cdc42ep2, Cdc42se2, Cdc50a, Cdh15, Cdh2, Cdk13, Cdk16, Cdk19, Cdk2, Cdk5r1, Cdk7, Cdkal1, Cdkn1a, Cdkn1b, Cdkn2aip,
Cdkn2d, Cdon, Cebpd, Cebpz, Cecr2, Celf1, Celf2, Celf5, Cemip, Cemip2, Cenpb, Cenps, Cenpv, Cep128, Cep170, Cep295, Cep350, Cers5, Cers6, Ces1b, Ces1d, Cgrrf1, Chchd3, Chchd4, Chd3,
Chd4, Chd7, Chd9, Chic1, Chmp2a, Chmp5, Chst11, Ciao2a, Ciao2b, Cic, Cisd2, Ckap5, Ckb, Ckm, Clasp1, Clasp2, Clcf1, Clcn3, Clcn4, Clcn5, Clic1, Clic4, Clint1, Clk2, Clk3,
Clmn, Clock, Clstn1, Cltc, Clu, Cluh, Cmah, Cmbl, Cmip, Cmtm4, Cmtm7, Cmtr1, Cnksr2, Cnot1, Cnot12, Cnot2, Cnot6l, Cnot7, Cnst, Cog5, Cog7, Coil, Col12a1, Col1a2, Col25a1,
Col5a3, Col6a3, Commd3, Commd8, Comt, Copb1, Copb2, Cope, Copg2, Cops2, Cops3, Cops5, Cops8, Copz1, Coq8a, Coro1a, Coro6, Cox19, Cox5b, Cp, Cpd, Cpe, Cpeb2, Cpeb4, Cped1,
Cplane1, Cps1, Cpsf1, Cpsf6, Cpt1b, Cr1l, Crat, Crbn, Creb1, Crebbp, Crebrf, Crem, Crk, Crls1, Crmp1, Crot, Cs, Cse1l, Csf1r, Csnk1a1, Csnk1g1, Csnk2b, Csrp3, Cst7, Cstf2,
Cstf2t, Ctdsp2, Ctdspl2, Ctif, Ctnnal1, Ctnnb1, Ctnnd1, Ctns, Ctsa, Ctsh, Cul3, Cul4a, Cul4b, Cul5, Cutc, Cux1, Cxcl12, Cxcr4, Cyfip1, Cyp2f2, D130043K22Rik, D17H6S53E, Dab2ip, Dad1, Daglb,
Dapk2, Dcaf1, Dcaf10, Dcaf12, Dcaf8, Dcakd, Dck, Dclk1, Dcp1a, Dcp2, Dctn1, Dctn3, Ddb1, Ddhd2, Ddit3, Ddit4, Ddx17, Ddx20, Ddx24, Ddx27, Ddx3y, Ddx46, Ddx6, Degs1, Dennd2b,
Dennd4c, Dennd5b, Dennd6a, Desi1, Desi2, Dgat2, Dhcr24, Dhdh, Dhx15, Dhx8, Diaph1, Diaph2, Dicer1, Dip2b, Dip2c, Dipk2a, Disp2, Dlg4, Dlgap4, Dlst, Dlx3, Dmpk, Dmrt2, Dmtf1, Dmxl1,
Dnaaf10, Dnaaf9, Dnajb12, Dnajb14, Dnajc11, Dnajc14, Dnajc16, Dnajc5, Dnajc6, Dnm1l, Dnm2, Dnmt1, Dnmt3a, Dock10, Dock2, Dock7, Dok7, Dolk, Dop1a, Dot1l, Dpcd, Dpf2, Dpm2, Dpp4, Dpp8,
Dpy19l1, Dpy19l3, Dpys, Drg1, Dst, Dstyk, Dtl, Dtna, Dtx2, Dtx3l, Dus1l, Dusp1, Dusp10, Dusp16, Dusp2, Dusp9, Dvl1, Dvl3, Dym, Dync1h1, Dync1i2, Dync1li1, Dynll1, Dyrk1a, Ece1,
Ech1, Echs1, Eci1, Ecpas, Ect2, Edc3, Ednra, Eea1, Eef1a1, Eef1akmt2, Eef2, Efr3a, Egfl7, Egln1, Egr1, Egr3, Ehmt2, Eif1ax, Eif2a, Eif3a, Eif3c, Eif3e, Eif3l, Eif4a1, Eif4a2,
Eif4b, Eif4e2, Eif4enif1, Eif4g1, Eif4g2, Eif4g3, Eif4h, Eif5a, Eif5b, Eipr1, Elavl1, Elf2, Elk1, Elk4, Ell, Ell2, Elovl5, Elp1, Elp3, Emc1, Emc2, Emc4, Emg1, Eml4, Emp1,
Emsy, Enah, Endov, Eng, Eno3, Enpp1, Entpd5, Entr1, Ep300, Epas1, Epb41l2, Epb41l5, Epc1, Epc2, Epcip, Epdr1, Ephb3, Ephx2, Epm2aip1, Eprs1, Eps8, Eps8l2, Erap1, Erbin, Erc1,
Erg28, Ergic1, Eri2, Ermp1, Ern1, Erp44, Esd, Esf1, Etf1, Etfa, Etfbkmt, Ethe1, Etnk1, Ets1, Ets2, Etv5, Evi2, Eya4, Ezh1, F2, F5, Fads1, Fads3, Fam120a, Fam13a,
Fam162a, Fam168a, Fam20c, Fam53a, Fam91a1, Fancb, Fasn, Fastkd3, Fat1, Fbh1, Fbln5, Fbn1, Fbrsl1, Fbxl17, Fbxl5, Fbxo21, Fbxo30, Fbxo31, Fbxo32, Fbxo33, Fbxo45, Fbxw11, Fbxw7, Fcho2, Fdft1,
Fdx1, Fech, Fem1a, Fem1b, Fermt2, Fez2, Fgf1, Fgg, Fhl1, Fis1, Fkbp10, Flna, Flnb, Flnc, Flt4, Fmo1, Fn1, Fn3krp, Fnbp4, Fndc3b, Fndc5, Fnip1, Focad, Fos, Foxc2,
Foxj3, Foxk1, Foxk2, Foxo1, Foxo3, Foxp1, Foxq1, Fpgt, Frat2, Frmd4b, Frs2, Fryl, Fsd1l, Fstl1, Ftcd, Fto, Fubp1, Fus, Fxr2, Fyco1, Fyn, Fyttd1, Fzd7, G3bp2, G6pc1,
Gab1, Gabpb2, Gadd45gip1, Galc, Galk1, Galk2, Galnt1, Galnt10, Galnt7, Gapvd1, Gars1, Gart, Gas6, Gata6, Gatad2a, Gatad2b, Gba2, Gbe1, Gbf1, Gcc2, Gclm, Gcnt4, Gdi1, Gem, Gfi1,
Gfm1, Gfra4, Ggps1, Ggta1, Ghitm, Gid4, Gigyf1, Gimap4, Git1, Gja1, Gle1, Glg1, Gls2, Glud1, Glyr1, Gm20503, Gm21969, Gm2a, Gm37240, Gm44502, Gm49394, Gmfb, Gna11, Gna13, Gnai2,
Gnao1, Gnaq, Gnb1, Gne, Gng12, Gng2, Gng3, Gnpat, Golga3, Golga4, Golga7b, Golgb1, Golim4, Golph3, Gon4l, Gopc, Gorasp2, Gosr2, Got1, Gpam, Gpcpd1, Gpi1, Gpm6b, Gpr174, Gprc5c,
Grhpr, Grin2b, Gripap1, Grk2, Grk6, Grm5, Gse1, Gsn, Gtf2a1, Gtf2b, Gtf2i, Gtf2ird1, Gtf3c2, Gtf3c4, Gtpbp2, Gucd1, Gulp1, Gyg1, Gys1, H13, H1f0, H1f2, H1f4, H2-Aa, H2-K1,
H3f3b, H4c11, Hacd3, Hace1, Hadha, Hand2, Hapln1, Hapstr1, Hars2, Hbegf, Hc, Hcfc1, Hcfc2, Hdac10, Hdac4, Hdlbp, Heatr5a, Heatr6, Heca, Hectd1, Helz2, Herc1, Herc2, Herc3, Herc4,
Herpud2, Hexa, Hgd, Hgs, Hhat, Hic2, Hif1a, Hip1, Hipk1, Hipk3, Hivep3, Hjurp, Hjv, Hk1, Hltf, Hmg20a, Hmgcs1, Hnf4a, Hnrnpa0, Hnrnpa1, Hnrnpa2b1, Hnrnph1, Hnrnpl, Hnrnpr, Hnrnpu,
Hnrnpul1, Hnrnpul2, Homer1, Hoxc8, Hp1bp3, Hpf1, Hs6st1, Hsd11b1, Hsp90ab1, Hspa4, Hspb8, Hspg2, Htatip2, Htatsf1, Huwe1, Hyal1, Hycc2, Iars1, Ibtk, Icmt, Iffo2, Ifi27, Ift52, Igf1r, Igf2bp3,
Igf2r, Igfals, Igsf5, Igtp, Ikzf1, Ikzf4, Il10ra, Il13ra1, Il17ra, Il18rap, Il1rap, Il21r, Il2rb, Il4ra, Il6st, Ilk, Immt, Impa2, Impdh1, Ing5, Inhba, Inhca, Ino80, Ino80d, Inpp4a,
Inpp4b, Ints1, Ints2, Ints3, Ints6, Ipo7, Ipo8, Iqgap1, Iqschfp, Iqsec1, Irf1, Irf2, Irf2bpl, Irgm2, Isoc2a, Itch, Itga5, Itga6, Itgav, Itgb8, Itih1, Itpr3, Itpripl1, Itsn1, Itsn2,
Ivns1abp, Iws1, Jak1, Jak3, Jcad, Jkamp, Jmjd1c, Jmjd6, Jun, Jund, Kank2, Kars1, Kat6a, Kat7, Katnbl1, Kbtbd11, Kbtbd2, Kcmf1, Kcna1, Kcna2, Kcnh5, Kctd10, Kdelr1, Kdm2b, Kdm3a,
Kdm3b, Kdm4c, Kdm5a, Kdm5b, Kdm5c, Kdm6a, Kdm6b, Kdm7a, Khdrbs1, Khnyn, Khsrp, Kif11, Kif15, Kif1b, Kif1c, Kif21a, Kif21b, Kif2a, Kif3b, Kif4, Kif5b, Kirrel1, Kitl, Klc1, Klf4,
Klf5, Klf7, Klhdc2, Klhdc3, Klhl20, Klhl24, Klhl30, Klhl6, Klhl9, Kmt2a, Kmt2c, Kmt2d, Kmt2e, Kng1, Kpnb1, Krit1, Krr1, Krt18, Kti12, Ktn1, Kyat1, Lama4, Lamb2, Lamc1, Lamp1,
Lamtor5, Lap3, Laptm5, Larp1, Larp4, Larp4b, Lars1, Las1l, Lbr, Lca5, Lck, Lclat1, Lcor, Lcorl, Lcp1, Ldah, Ldlr, Ldlrap1, Lef1, Lemd3, Leng8, Leprotl1, Letm1, Lgals1, Lgals3,
Lgals9, Lgalsl, Lifr, Limd2, Lin7c, Lipe, Llgl2, Lman1, Lmbr1l, Lmna, Lmo2, Lonp2, Lpar1, Lpar6, Lpcat1, Lpin2, Lpxn, Lrba, Lrch1, Lrch4, Lrp1, Lrp10, Lrp4, Lrp6, Lrpprc,
Lrrc1, Lrrc3, Lrrc32, Lrrc41, Lrrc42, Lrrc4c, Lrrc57, Lrrc58, Lrrc59, Lrrc8a, Lrrc8b, Lrrfip1, Lrrtm2, Lsm14a, Lss, Ltbp3, Luc7l, Luc7l2, Lurap1l, Luzp1, Ly6e, Lynx1, Lyst, Lzts2, Macf1,
Mad2l2, Maea, Maf1, Mak16, Malt1, Maml1, Map1a, Map1b, Map2k4, Map3k1, Map3k12, Map3k2, Map3k5, Map3k7, Map4, Map4k4, Mapk1, Mapk6, Mapk8ip3, Mapk9, Mapkap1, Mapre2, Mapre3, Marchf7, Marchf8,
Marchf9, Mast4, Mat2a, Mat2b, Matr3, Mau2, Max, Maz, Mbd1, Mbd2, Mbd4, Mbd6, Mbip, Mbnl1, Mbnl2, Mbtd1, Mcc, Mccc1, Mccc2, Mcfd2, Mcm3ap, Mcm6, Mcmbp, Mdh1, Mdn1,
Mecom, Mecp2, Med1, Med12, Med13, Med13l, Med14, Med19, Med22, Medag, Mef2a, Melk, Metap1, Mettl14, Mettl15, Mettl6, Mex3c, Mfsd1, Mfsd11, Mga, Mgam, Mgat1, Mgll, Mgrn1, Mib1,
Mical2, Micos13, Mid1ip1, Mid2, Mief1, Mindy3, Mkrn1, Mlf2, Mllt10, Mllt6, Mmd, Mmp11, Mmp14, Mmp19, Mms19, Mmut, Mnt, Mob1a, Mob1b, Mob4, Mocs2, Mon2, Mospd3, Mpdz, Mphosph10,
Mphosph9, Mpp1, Mprip, Mpst, Mpzl2, Mrgprh, Mrpl13, Mrpl32, Mrpl4, Mrps14, Mrps24, Mrps31, Mrps7, Mrps9, Mrtfb, Msantd4, Msi2, Msl1, Msl3, Msrb1, Mtch2, Mtdh, Mterf3, Mtf1, Mtf2,
Mtfr1l, Mthfd1, Mthfd1l, Mtmr3, Mtmr4, Mtmr6, Mtmr7, Mtor, Mtpn, Mtr, Mtss2, Mvp, Mxd4, Mybbp1a, Mybpc3, Myc, Mycbp, Mycbp2, Myh1, Myh10, Myh3, Myh4, Myh9, Myo10, Myo18a,
Myo1c, Myo9a, Myof, Myom1, Myom2, Mzt1, N4bp1, N4bp2, Naa12, Naa30, Naa35, Naa50, Nacc1, Nags, Nampt, Nap1l4, Nav2, Nbea, Nbeal1, Nbeal2, Nbr1, Ncald, Ncam1, Ncapd2, Ncapd3,
Ncbp3, Nck1, Nckap1l, Nckap5l, Ncoa1, Ncoa2, Ncoa3, Ncoa4, Ncoa6, Ncor1, Ncstn, Ndel1, Ndfip2, Ndrg1, Ndrg2, Ndrg3, Ndrg4, Ndufa8, Ndufb3, Ndufs1, Ndufv1, Neb, Necap1, Necap2, Nedd1,
Nedd4, Nedd9, Nek1, Nek3, Nek6, Nek9, Neto2, Neu1, Neurl4, Nf1, Nfat5, Nfatc1, Nfatc3, Nfe2l1, Nfe2l2, Nfix, Nfkb1, Nfx1, Nfya, Nfyb, Ngly1, Nid2, Nipa2, Nipbl, Nipsnap2,
Nkiras2, Nlrx1, Nmt1, Nod1, Nol4l, Nol8, Nop9, Nopchap1, Nos1ap, Notch1, Notch2, Npat, Npepps, Npnt, Nptn, Nr0b2, Nr1d1, Nr1d2, Nr2c1, Nr3c1, Nr4a2, Nras, Nrbp1, Nrep, Nrf1,
Nrip1, Nrp2, Nsd1, Nsd3, Nsrp1, Nsun2, Nt5c3, Nt5dc1, Nub1, Nucb1, Nudt4, Numa1, Nup153, Nup160, Nup188, Nup210, Nup214, Nup58, Nup93, Nus1, Nvl, Nxf1, Oaz1, Obscn, Obsl1,
Ogdh, Ogn, Ogt, Olfm1, Oma1, Orc4, Orc5, Orm1, Ormdl2, Osbpl1a, Osbpl2, Osbpl8, Ostm1, Otc, Otub1, Otud6b, Otud7b, Oxa1l, Oxr1, Oxsr1, P2rx4, P2ry1, P4hb, Pabir2, Pacs2,
Pafah1b1, Pafah1b2, Pafah2, Pak5, Pakap, Pam, Pank1, Papss1, Paqr3, Pard6g, Parg, Parp1, Parp14, Parp4, Parp9, Parva, Patj, Patl1, Paxip1, Pbld1, Pbrm1, Pbx3, Pbxip1, Pcbd1, Pcdh19,
Pcdh7, Pcdh9, Pcdhga12, Pcgf3, Pcgf5, Pcif1, Pclo, Pcm1, Pcna, Pcnx1, Pcsk7, Pctp, Pdcd10, Pdcd4, Pde11a, Pde3b, Pde4dip, Pdia6, Pdik1l, Pdk1, Pdk3, Pdpr, Pdxdc1, Pdzk1, Pdzrn3,
Peg10, Peli1, Pex2, Pex5, Pfkfb4, Pfkl, Pfkp, Pgap1, Pgap2, Pgap4, Pgls, Pgm2, Pgp, Phc2, Phc3, Phf13, Phf20, Phf3, Phf6, Phip, Phkb, Phlda1, Phrf1, Phtf2, Phyh,
Pi4k2a, Pias1, Pias2, Picalm, Pick1, Piezo1, Pigg, Pign, Pigo, Pigx, Pik3c2a, Pik3cd, Pik3r1, Pik3r2, Pim1, Pin1, Pip4k2b, Pitpna, Pitpnb, Pitpnc1, Pitpnm2, Pja2, Pkd1, Pkd2, Pkm,
Pkn1, Pkn2, Plagl2, Plec, Plekha3, Plekha5, Plekhh1, Plekhm2, Plg, Plin2, Plin5, Plk2, Plk3, Plpp3, Plxna2, Pml, Pmpcb, Pnisr, Pnkd, Pnn, Pnpla7, Pnpla8, Pnpo, Pnrc1, Pogz,
Pola1, Pole, Polr1d, Polr2f, Polr2j, Polr3a, Por, Pou2f1, Ppara, Ppard, Ppil6, Ppm1a, Ppme1, Ppp1ca, Ppp1r12a, Ppp1r15b, Ppp1r16b, Ppp1r3c, Ppp2ca, Ppp2r1a, Ppp2r3a, Ppp3ca, Ppp4r3a, Ppp4r3b, Ppp6c,
Ppp6r3, Ppt2, Prag1, Prdm2, Prep, Prkacb, Prkcb, Prkcd, Prkce, Prkcq, Prkcsh, Prkd3, Prkg1, Prkx, Prmt7, Prmt9, Prnp, Prodh, Prodh2, Prox1, Prpf3, Prpf31, Prpf38b, Prpf39, Prpf4,
Prpf40a, Prpf4b, Prpf6, Prpf8, Prr14l, Prrc2b, Prrc2c, Prrg1, Prune2, Psap, Pskh1, Psma2, Psma3, Psma6, Psmb10, Psmb6, Psmc2, Psmd1, Psmd11, Psmd2, Psmd8, Psme1, Psme4, Ptar1, Ptch1,
Pten, Ptger4, Ptgs1, Ptk2, Ptn, Ptov1, Ptp4a3, Ptpa, Ptpn1, Ptpn2, Ptpn9, Ptpra, Ptprb, Ptprd, Ptprf, Ptprj, Pum1, Pum2, Pum3, Pus10, Pxdn, Pxmp2, Pxn, Pxylp1, Pycard,
Pycr1, Pycr2, Pygl, Pygm, Pygo2, Pzp2, Qser1, R3hdm1, R3hdm2, Rab11a, Rab1a, Rab22a, Rab23, Rab2a, Rab33b, Rab5a, Rab5b, Rab5c, Rab6a, Rab7, Rabep1, Rabgap1, Rabggtb, Rabl6, Rac1,
Racgap1, Rad50, Rad54l2, Rad9b, Rae1, Raf1, Rai1, Rai14, Ralbp1, Ralgapa1, Ralgapa2, Ralgapb, Ralgps2, Ranbp2, Ranbp6, Ranbp9, Rangap1, Rap1gds1, Rap2b, Rap2c, Rapgef1, Rapgef2, Rapgef4, Rara, Rarg,
Rarres1, Rars2, Rasa3, Rasal3, Rasgef1b, Rassf5, Raver1, Rb1, Rbbp4, Rbfox2, Rbl2, Rbm12, Rbm14, Rbm15, Rbm15b, Rbm22, Rbm25, Rbm26, Rbm27, Rbm33, Rbm39, Rbm5, Rbms1, Rbms3, Rbpj,
Rc3h1, Rc3h2, Rcbtb1, Rcc2, Rcor1, Rcor3, Reep6, Rel, Rela, Rell1, Reps1, Resf1, Retreg2, Rfx3, Rfx7, Rgma, Rgp1, Rgs10, Rgs2, Rgs5, Rgs9bp, Rhobtb1, Rhof, Ric8b, Rida,
Rif1, Rin2, Rin3, Riox1, Ripor1, Rlf, Rlim, Rnd3, Rnf103, Rnf115, Rnf128, Rnf13, Rnf138, Rnf139, Rnf141, Rnf157, Rnf169, Rnf185, Rnf19a, Rnf20, Rnf213, Rnmt, Rnpepl1, Rock1, Rora,
Rpf1, Rpia, Rpl37, Rps16, Rps2, Rps3, Rps6ka3, Rps6kc1, Rras2, Rrbp1, Rreb1, Rrm1, Rrn3, Rsbn1, Rsbn1l, Rsf1, Rsl1d1, Rspry1, Rsrc2, Rtf1, Rtn4, Rttn, Rubcn, Rufy1, Rufy2,
Rufy3, Runx2, Runx3, Rxra, Rxrg, Ryr1, Ryr2, S100a1, S100pbp, Sacs, Safb, Sall1, Samd12, Samd8, Samm50, Samtor, Sardh, Sars1, Sash1, Satb1, Satb2, Sbf1, Sbno1, Sbno2, Scaf11,
Scaf8, Scamp1, Scamp3, Scarb1, Scd1, Scfd2, Scn5a, Scyl1, Scyl2, Scyl3, Sdad1, Sdc1, Sdc2, Sdf4, Sec16a, Sec24a, Sec24c, Sec31a, Sec31b, Sec61a1, Sec62, Seh1l, Sel1l, Selenof, Selenoh,
Selenop, Selenot, Sema3a, Sema3b, Sema4d, Sema6a, Sema7a, Senp1, Senp5, Senp6, Senp7, Sephs2, Sept2, Septin11, Septin2, Septin7, Septin9, Serpina10, Serpinc1, Serpinf1, Serpinh1, Sertad4, Sesn1, Sesn2, Sesn3,
Setbp1, Setd1a, Sf3a1, Sf3b1, Sf3b2, Sfmbt1, Sfr1, Sfxn2, Sgk1, Sgms1, Sgpl1, Sh2b1, Sh2b2, Sh2b3, Sh2d2a, Sh3bp2, Sh3kbp1, Shmt1, Shmt2, Sik1, Sik3, Sike1, Skp1, Sla, Slain2,
Slc11a2, Slc12a6, Slc15a2, Slc16a1, Slc16a12, Slc16a2, Slc16a3, Slc22a15, Slc24a2, Slc25a10, Slc25a12, Slc25a13, Slc25a20, Slc25a25, Slc25a37, Slc25a47, Slc25a51, Slc26a1, Slc26a2, Slc29a1, Slc29a3, Slc2a1, Slc2a3, Slc30a7, Slc31a1,
Slc31a2, Slc35a2, Slc35e2, Slc35h1, Slc38a10, Slc39a4, Slc39a7, Slc39a9, Slc44a1, Slc46a1, Slc66a2, Slc67a1, Slc6a1, Slc6a13, Slc6a6, Slc6a8, Slc9a9, Slc9b2, Slco3a1, Slf2, Slk, Smad2, Smad3, Smad4, Smad5,
Smagp, Smap1, Smarca4, Smarcc1, Smc2, Smchd1, Smcr8, Smg1, Smoc1, Smu1, Smurf2, Smyd5, Snd1, Snip1, Snn, Snrnp200, Sntb2, Snx1, Snx13, Snx18, Snx27, Snx3, Snx30, Snx4, Snx9,
Sobp, Socs3, Socs4, Socs5, Son, Sorbs3, Sorl1, Sowahc, Sox4, Sp1, Sp2, Sp3, Spag7, Spag9, Sparc, Sparcl1, Spata13, Spata2, Spcs2, Spcs3, Specc1l, Speg, Spg11, Spidr, Spindoc,
Spint2, Spp1, Sppl2a, Spred1, Spryd4, Sptan1, Sptbn1, Sptlc2, Sqle, Sqstm1, Srcap, Srebf2, Srf, Srgap2, Sri, Srpk2, Srrm1, Srrm2, Srsf10, Srsf2, Srsf5, Srsf6, Ssbp2, Ssh2, Ssrp1,
St3gal4, Stag1, Stag2, Stam2, Stard4, Stard7, Stat1, Stat2, Stat3, Stau1, Steap3, Stim1, Stim2, Stimate, Stk24, Stk26, Stk39, Stk4, Stk40, Strn, Strn3, Stt3b, Stx12, Stx16, Stx17,
Stx6, Stx7, Sugt1, Sulf1, Sumo3, Sun1, Supt16, Supt20, Supt6, Supt7l, Supv3l1, Surf4, Susd6, Suz12, Sv2a, Svep1, Svil, Syap1, Sympk, Syncrip, Syne1, Syne2, Syne3, Synj1, Synpo2,
Synrg, Syt1, Syvn1, Tab2, Tacc2, Taf1, Taf15, Taf1d, Taf7, Tagln, Tagln2, Taok1, Taok2, Tap2, Tapbp, Tapt1, Tasor2, Tatdn3, Tax1bp1, Tbc1d10c, Tbc1d16, Tbc1d17, Tbc1d30, Tbc1d5, Tbc1d9b,
Tbck, Tbk1, Tbl1xr1, Tbp, Tbpl1, Tcaim, Tcerg1, Tcf20, Tcf7, Tcf7l2, Tcn2, Tcp1, Tdg, Tead1, Tef, Tenm3, Tent4b, Tent5a, Tep1, Tepsin, Terf2ip, Tet1, Tet2, Tet3, Tex10,
Tex2, Tex261, Tex264, Tex30, Tfg, Tfrc, Tg, Tgfb1, Tgfbr1, Tgfbr2, Themis, Thoc3, Thop1, Thrsp, Tial1, Tiam1, Timm10b, Timp2, Tjap1, Tjp2, Tlk1, Tlk2, Tln1, Tlr4, Tm9sf2,
Tm9sf3, Tmed3, Tmed4, Tmed7, Tmem101, Tmem11, Tmem123, Tmem150a, Tmem164, Tmem167b, Tmem168, Tmem170b, Tmem176b, Tmem179b, Tmem183a, Tmem204, Tmem242, Tmem243, Tmem268, Tmem33, Tmem39a, Tmem39b, Tmem47, Tmem97, Tmf1,
Tmod1, Tmpo, Tnfaip3, Tnfrsf18, Tnfsf8, Tnfsf9, Tnip1, Tnk2, Tnks, Tnpo1, Tnpo2, Tnrc18, Tnrc6a, Tnrc6b, Tnrc6c, Tns1, Tob1, Tob2, Tomm40l, Tomm6, Tomm70a, Top1, Top2b, Tor1aip2, Tor1b,
Tpcn1, Tpd52l2, Tpm3, Tpm4, Tpr, Tprg1l, Tprkb, Trabd2b, Traf4, Trafd1, Trak2, Tram1, Trap1, Trappc10, Trappc11, Trappc8, Trib2, Trim14, Trim26, Trim41, Trim59, Trim9, Trio, Trip11, Trip12,
Trir, Trmt10c, Trmt11, Trmt2a, Trmt6, Trp53, Trp53inp1, Trpc4ap, Trpm7, Trrap, Tsc1, Tsc22d1, Tshz1, Tspan12, Tspan13, Tspan14, Tspan9, Tspo, Tspyl1, Tst, Ttbk2, Ttc23, Ttc28, Ttc3, Ttc39b,
Ttc39c, Ttc9, Tti1, Ttll11, Ttll4, Ttn, Ttyh2, Ttyh3, Tuba4a, Tuba8, Tubb2a, Tubb4b, Tubb6, Tube1, Tusc3, Tut4, Tut7, Tvp23b, Txndc11, Txnl1, Txnrd1, U2af2, U2surp, Uaca, Uba1,
Uba3, Uba6, Ubac2, Ube2k, Ube2z, Ube3c, Ube4a, Ubfd1, Ubl3, Ubl7, Ubp1, Ubqln2, Ubr2, Ubr4, Ubr5, Ubxn1, Ubxn4, Ubxn6, Ubxn7, Uck2, Ucp2, Ufm1, Ufsp2, Ugcg, Uhmk1,
Uhrf2, Uimc1, Unc13d, Unk, Uox, Upp1, Uqcr11, Uqcrc1, Uqcrh, Uri1, Urm1, Uroc1, Urod, Usf3, Uso1, Usp14, Usp19, Usp25, Usp31, Usp34, Usp40, Usp47, Usp48, Usp5, Usp8,
Usp9x, Utp14b, Utrn, Uty, Vac14, Vamp2, Vamp3, Vapa, Vars1, Vars2, Vasp, Vcf1, Vcl, Vcpip1, Vdac1, Vezf1, Vgll4, Vipas39, Vldlr, Vmp1, Vps11, Vps13b, Vps13c, Vps13d, Vps35,
Vps39, Vps41, Vps54, Vrk1, Vta1, Vtn, Vwa8, Wac, Wapl, Washc4, Washc5, Wdcp, Wdfy3, Wdr1, Wdr26, Wdr3, Wdr36, Wdr43, Wdr45, Wdr6, Wdr74, Wdr75, Wdtc1, Wee1, Whamm,
Whrn, Wipi1, Wiz, Wls, Wnk1, Wrnip1, Wtap, Wwc2, Xbp1, Xirp1, Xpnpep1, Xpo1, Xpo7, Xrn1, Xylt2, Yars2, Yipf4, Yipf5, Yipf6, Ylpm1, Yod1, Ythdc1, Ythdf3, Ywhab, Ywhag,
Ywhaz, Zbed6, Zbtb10, Zbtb11, Zbtb16, Zbtb18, Zbtb20, Zbtb33, Zbtb34, Zbtb37, Zbtb39, Zbtb4, Zbtb5, Zc3h12d, Zc3h13, Zc3hav1, Zcchc2, Zcchc8, Zdhhc13, Zdhhc2, Zdhhc20, Zdhhc21, Zdhhc5, Zer1, Zfand3,
Zfand5, Zfhx3, Zfhx4, Zfp106, Zfp113, Zfp143, Zfp148, Zfp207, Zfp217, Zfp236, Zfp275, Zfp280c, Zfp281, Zfp292, Zfp30, Zfp318, Zfp335, Zfp362, Zfp369, Zfp36l1, Zfp397, Zfp445, Zfp451, Zfp462, Zfp507,
Zfp516, Zfp518a, Zfp609, Zfp638, Zfp652, Zfp654, Zfp692, Zfp703, Zfp706, Zfp740, Zfp800, Zfp827, Zfp91, Zfr, Zfyve1, Zfyve26, Zhx2, Zhx3, Zic2, Zmat2, Zmiz1, Zmym2, Zmym4, Zmynd8, Znfx1,
Zranb3, Zswim4, Zswim8, Zxdc, Zyg11b, Zyx, Zzef1

Targets supported by HITS-CLIP, Microarrays (87):
- Agpat5 (1-acylglycerol-3-phosphate O-acyltransferase 5)
- Akt3 (Akt serine/threonine kinase 3)
- Ankrd52 (ankyrin repeat domain 52)
- Arl10 (ADP-ribosylation factor-like 10)
- Birc5 (baculoviral IAP repeat-containing 5)
- Cdca7 (cell division cycle associated 7)
- Cdk6 (cyclin dependent kinase 6)
- Cep120 (centrosomal protein 120)
- Cep55 (centrosomal protein 55)
- Cldnd1 (claudin domain containing 1)
- Cyrib (CYFIP related Rac1 interactor B)
- D030056L22Rik (RIKEN cDNA D030056L22 gene)
- Dnajc7 (DnaJ heat shock protein family (Hsp40) member C7)
- Dpy30 (dpy-30, histone methyltransferase complex regulatory subunit)
- Dpysl2 (dihydropyrimidinase-like 2)
- Dynll2 (dynein light chain LC8-type 2)
- Ercc6l (excision repair cross-complementing rodent repair deficiency complementation group 6 like)
- Exosc8 (exosome component 8)
- Fam168b (family with sequence similarity 168, member B)
- Fbxl19 (F-box and leucine-rich repeat protein 19)
- Gatc (glutamyl-tRNA amidotransferase subunit C)
- Gnai3 (G protein subunit alpha i3)
- Golt1b (golgi transport 1B)
- H2ax (H2A.X variant histone)
- H6pd (hexose-6-phosphate dehydrogenase (glucose 1-dehydrogenase))
- Hif1an (hypoxia-inducible factor 1, alpha subunit inhibitor)
- Hmgcr (3-hydroxy-3-methylglutaryl-Coenzyme A reductase)
- Htt (huntingtin)
- Inpp5a (inositol polyphosphate-5-phosphatase A)
- Ints8 (integrator complex subunit 8)
- Itgb3 (integrin beta 3)
- Itpripl2 (inositol 1,4,5-triphosphate receptor interacting protein-like 2)
- Jarid2 (jumonji and AT-rich interaction domain containing 2)
- Krt80 (keratin 80)
- Lrr1 (leucine rich repeat protein 1)
- Map2k1 (mitogen-activated protein kinase kinase 1)
- Map4k2 (mitogen-activated protein kinase kinase kinase kinase 2)
- Mapre1 (microtubule-associated protein, RP/EB family, member 1)
- Mast2 (microtubule associated serine/threonine kinase 2)
- Mcm3 (minichromosome maintenance complex component 3)
- Mcm4 (minichromosome maintenance complex component 4)
- Mindy2 (MINDY lysine 48 deubiquitinase 2)
- Minpp1 (multiple inositol polyphosphate histidine phosphatase 1)
- Mknk2 (MAP kinase-interacting serine/threonine kinase 2)
- Mms22l (MMS22-like, DNA repair protein)
- Msl2 (MSL complex subunit 2)
- Myo5a (myosin VA)
- Naa40 (N(alpha)-acetyltransferase 40, NatD catalytic subunit)
- Nol6 (nucleolar protein family 6 (RNA-associated))
- Nrn1 (neuritin 1)
- Nsd2 (nuclear receptor binding SET domain protein 2)
- Nudt16l1 (nudix hydrolase 16 like 1)
- Nup205 (nucleoporin 205)
- Otud4 (OTU domain containing 4)
- Pak1ip1 (PAK1 interacting protein 1)
- Pdss1 (prenyl (solanesyl) diphosphate synthase, subunit 1)
- Phlpp2 (PH domain and leucine rich repeat protein phosphatase 2)
- Pom121 (nuclear pore membrane protein 121)
- Prr11 (proline rich 11)
- Ptpn11 (protein tyrosine phosphatase, non-receptor type 11)
- Purb (purine rich element binding protein B)
- Rap1b (RAS related protein 1b)
- Rfc1 (replication factor C (activator 1) 1)
- Rnf38 (ring finger protein 38)
- Rock2 (Rho-associated coiled-coil containing protein kinase 2)
- Rps19bp1 (ribosomal protein S19 binding protein 1)
- Sft2d2 (SFT2 domain containing 2)
- Slc35a3 (solute carrier family 35 (UDP-N-acetylglucosamine (UDP-GlcNAc) transporter), member 3)
- Spty2d1 (SPT2 chromatin protein domain containing 1)
- Ssr2 (signal sequence receptor, beta)
- Stk17b (serine/threonine kinase 17b (apoptosis-inducing))
- Stx2 (syntaxin 2)
- Tomm22 (translocase of outer mitochondrial membrane 22)
- Trim44 (tripartite motif-containing 44)
- Ube4b (ubiquitination factor E4B)
- Usp37 (ubiquitin specific peptidase 37)
- Usp38 (ubiquitin specific peptidase 38)
- Vma12 (vacuolar ATPase assembly factor VMA12)
- Wdr82 (WD repeat domain containing 82)
- Ythdf1 (YTH N6-methyladenosine RNA binding protein 1)
- Ywhae (tyrosine 3-monooxygenase/tryptophan 5-monooxygenase activation protein, epsilon polypeptide)
- Zdhhc16 (zinc finger, DHHC domain containing 16)
- Zeb1 (zinc finger E-box binding homeobox 1)
- Zfyve9 (zinc finger, FYVE domain containing 9)
- Zmiz2 (zinc finger, MIZ-type containing 2)
- Znrf2 (zinc and ring finger 2)
- Zwint (ZW10 interactor)

Targets supported by HITS-CLIP, Microarrays, qCLASH (2):
- Tnks2 (tankyrase, TRF1-interacting ankyrin-related ADP-ribose polymerase 2)
- Arrb1 (arrestin, beta 1)

Targets supported by HITS-CLIP, qCLASH (17):
Acbd3, Atl3, Cyth3, Ddx47, Fli1, Lamp2, Nucks1, Pabpc1, Phf8, Pwwp2a, Sos2, Tatdn2, Tmbim4, Tmem245, Topors, Trim33, Tsc22d2

Targets supported by Luciferase Reporter Assay (1):
- Bmp6 (bone morphogenetic protein 6)

Targets supported by Microarrays (180):
Dars2, Hipk2, Dnajc21, Myo19, Ptdss1, Slc25a16, Czib, Tcea1, Polr2m, Fastk, Oip5, Paip2b, Olr1, Sft2d3, Kctd15, Tspan5, H2ac4, Pmm2, Wasf1, Isy1, Eif1ad, Anp32e, Vps4a, Pgm2l1, Ap3m1,
Cenpu, Med11, Chmp1b2, Gmcl1, Wdr4, Brms1l, Golga1, Frk, Pbk, Kif22, Fen1, Mtmr14, Arnt, Pclaf, Elp4, Senp2, Rtel1, Mastl, Fanci, Tcf19, Kpna1, Serpinb9, Ube2d1, Slc75a1, Ncapg2,
Srd5a1, Adam17, Rpa2, Ankrd13a, Timm44, Cdin1, Foxred1, Slc35e1, Slc36a4, Rad51c, Slc30a4, Ccne1, Pgrmc2, Suv39h2, Stk11ip, Inip, Rad51, Gdpd1, Trim37, H2bc3, Ei24, Xtbd1, Sdhaf2, Hira, Chek1,
Nxpe3, Fundc1, Ice1, Josd2, Prcp, Trip13, Yaf2, Mre11a, 6430548M08Rik, Lnpk, Plekha1, Uhrf1, Septin10, Gtf3c6, Prkar2a, Rad54l, Nasp, Tfdp1, Utp15, Tdp2, E2f4, Cdc6, Pigq, Ubn1, Zfp367,
Stk25, Ess2, Rpa1, Ppp2r5d, Abcf1, Cdca3, Lsm2, Cmc2, H1f5, Cenpi, Nfs1, Mbnl3, Ormdl1, Gjc1, Ap1ar, Gatm, A930004D18Rik, Sgk3, Nxt2, Rad9a, Mtbp, Wdhd1, Fam111a, Tbc1d19, Mfap3l,
Prim1, Ska3, Fbxo8, Ahsa2, Kdelr3, Brip1, Wwtr1, Naa20, Lonrf1, Smarcd1, Nde1, Ppp4r1, Clp1, Ap1s2, Acsf2, Limk1, Stmn1, Hells, Trnau1ap, Zng1, Dut, Snx6, Hat1, Mgat4b, Tfam,
Wars1, Plekha2, Fbxo48, Prpf38a, Meis2, Rnaseh2b, Rtn3, Zcchc24, Ticrr, Cpped1, Slbp, Hddc2, Sae1, Parvb, Gk5, Mob3a, Yars1, Lyrm4, Ryk, Smc3, Orai3, Kcnk5, Pals2, C2cd2, Wdr47,
Srp9, Umps, Dna2, Tarbp2, Mapk14

Targets supported by Microarrays, qCLASH (4):
Hmgb2 Prelid1 Rab35 Rpl14

Targets supported by qCLASH (14):
- Cblc (Cbl proto-oncogene c)
- Eef1g (eukaryotic translation elongation factor 1 gamma)
- Ercc8 (excision repaiross-complementing rodent repair deficiency, complementation group 8)
- Phf12 (PHD finger protein 12)
- Igsf3 (immunoglobulin superfamily, member 3)
- Sp4 (trans-acting transcription factor 4)
- Cdc37 (cell division cycle 37)
- Kdm2a (lysine (K)-specific demethylase 2A)
- 1700010I14Rik (RIKEN cDNA 1700010I14 gene)
- Tmem38b (transmembrane protein 38B)
- Gatb (glutamyl-tRNA amidotransferase subunit B)
- Tstd2 (thiosulfate sulfurtransferase (rhodanese)-like domain containing 2)
- Phf20l1 (PHD finger protein 20-like 1)
- Or5w19 (olfactory receptor family 5 subfamily W member 19)
